# cortical endoplasmic reticulum

Organism: Arabidopsis thaliana
Source: Gene Ontology annotations
Aspect: cellular component
Evidence codes: IDA direct assay

A cortical network of highly dynamic tubules that are juxtaposed to the plasma membrane and undergo ring closure and tubule-branching movements.

Genes annotated directly (2):
- MIZ1 (MIZU-KUSSEI-like protein (Protein of unknown function, DUF617)): located in, IDA PMID:22285304
- SYTA (synaptotagmin A): located in, IDA PMID:25792253

Identifier: GO:0032541
Synonyms: cortical ER
Parent terms: is a endoplasmic reticulum tubular network; part of cell cortex
